regulation of locomotor rhythm
Macaca mulatta, Gene Ontology annotations

Any process that modulates the frequency, rate or extent of locomotor rhythm.

Identifier: GO:1904059
Parent terms: is a regulation of circadian rhythm; is a regulation of behavior
Regulates: regulates locomotor rhythm
Aspect: biological process
Evidence codes: IEA electronic annotation

Genes annotated directly (1):
- MTOR (mechanistic target of rapamycin kinase): involved in, IEA
